# bis(5'-adenosyl)-hexaphosphatase activity

Organism: Homo sapiens
Source: Gene Ontology annotations
Aspect: molecular function
Evidence codes: IDA direct assay; IEA electronic annotation

Catalysis of the reaction: P1-P6-bis(5'-adenosyl) hexaphosphate + H2O = AMP + adenosine 5'-pentaphosphate.

Genes annotated directly (2):
- NUDT11 (nudix hydrolase 11): enables, IDA PMID:12105228; IDA (occurs in cytosol) PMID:12121577; IEA
- NUDT10 (nudix hydrolase 10): enables, IDA PMID:12105228; IDA (occurs in cytosol) PMID:12121577; IEA

Identifier: GO:0034431
Synonyms: AP(6)A hydrolase activity; AP-6-A hydrolase activity; AP6A hydrolase activity; diadenosine 5',5'''-P1,P6-hexaphosphate hydrolase activity
Parent terms: is a pyrophosphatase activity
